# stomatitis

Organism: Drosophila melanogaster
Source: Alliance of Genome Resources disease annotations
Evidence codes: IEA electronic annotation

A mouth disease that is characterized by inflammation of the mouth and lips.

Associated genes (3):
- Cyt-b5 (Cytochrome b5): marker via orthology, IEA based on CYB5A (Hsa)
- CatB (Catalase B): marker via orthology, IEA based on Cat (Rno)
- Cat (Catalase): marker via orthology, IEA based on Cat (Rno)

Further genes annotated to more specific terms (5):
- CG7560 (uncharacterized protein)
- Hsp60B (Heat shock protein 60B)
- Hsp60A (Heat shock protein 60A)
- Hsp60D (Heat shock protein 60D)
- Hsp60C (Heat shock protein 60C)

Identifier: DOID:9637
Synonyms: Oral Mucositides; Oral Mucositis; Oromucositides; Oromucositis; Stomatitides
Parent terms: is a mouth disease; is a lip disease
Child terms with annotated genes: aphthous stomatitis (5)
